GO term: cellular response to interleukin-17
Species: Rattus norvegicus
Database: Gene Ontology annotations
Description: Any process that results in a change in state or activity of a cell (in terms of movement, secretion, enzyme production, gene expression, etc.) as a result of an interleukin-17 stimulus.
Identifier: GO:0097398
Synonyms: cellular response to IL-17
Parent terms: is a cellular response to cytokine stimulus; is a response to interleukin-17
Child terms with annotated genes: interleukin-17-mediated signaling pathway (14)
Aspect: biological process
Evidence codes: IEA electronic annotation; ISO sequence orthology

Genes annotated directly (1):
- Nfkbiz (NFKB inhibitor zeta): involved in, IEA; ISO

Genes annotated directly: involved in, ISO (12):
- Ccl1 (C-C motif chemokine ligand 1)
- Cxcl1 (C-X-C motif chemokine ligand 1)
- Cxcl10 (C-X-C motif chemokine ligand 10)
- Dcp1b (decapping mRNA 1B)
- Il1b (interleukin 1 beta)
- Il6 (interleukin 6)
- Mir409 (microRNA 409)
- Nfkb1 (nuclear factor kappa B subunit 1)
- Socs3 (suppressor of cytokine signaling 3)
- Srsf1 (serine and arginine rich splicing factor 1)
- Stat3 (signal transducer and activator of transcription 3)
- Traf3ip2 (Traf3 interacting protein 2)

Further genes annotated to more specific terms (12):
- Ikbke (inhibitor of nuclear factor kappa B kinase subunit epsilon)
- Il17a (interleukin 17A)
- Il17f (interleukin 17F)
- Il17ra (interleukin 17 receptor A)
- Il17rc (interleukin 17 receptor C)
- Il17rd (interleukin 17 receptor D)
- Il17re (interleukin 17 receptor E)
- Notch1 (notch receptor 1)
- Traf2 (Tnf receptor-associated factor 2)
- Traf5 (TNF receptor-associated factor 5)
- Traf6 (TNF receptor associated factor 6)
- Usp25 (ubiquitin specific peptidase 25)
